Organism: Mus musculus
Source: miEAA, miRPathDB GO Biological process mature

microRNAs (1):
- mmu-miR-1949

microRNA set: metanephric epithelium development
